Relations of Homo sapiens ACSL4 in MSigDB transcription factor motif sets, through Pathway Commons

ACSL4 has its expression controlled by AHR; CDC5L; CEBPG; ELF1; ETS1; FOXO4; GABPA; GABPB2; HLF; HNF1A; JUN; NFIL3; REPIN1; RORA; SPI1; TCF3; ZEB1; ZIC1.